Set: protein exit from endoplasmic reticulum (GO:0032527)
Species: Caenorhabditis elegans
Database: WormEnrichr library Coexpression Predicted GO Biological Process 2018
Set type: genes predicted for the term from their co-expression with genes already linked to it

Genes (200):
abi-1, acl-3, acly-2, air-1, aka-1, algn-8, ani-2, app-1, apx-1, atx-3, C01F1.6, C04B4.2, C36A4.4, cas-2, cdc-25.1, cdc-48.1, ced-3, cept-2, cgh-1, chc-1, chin-1, chl-1, clk-2, cogc-5, cpar-1,
cpb-1, cpb-3, cpg-1, cpg-2, csr-1, ctns-1, cul-3, cyb-2.1, cyb-2.2, cye-1, cyld-1, cyp-31A2, cyp-31A3, dab-1, daf-18, daf-41, dagl-2, daz-1, dhhc-6, dna-2, dro-1, ect-2, efa-6, egg-4, egg-5,
eif-2A, elli-1, erfa-3, F25G6.9, F26F2.7, F44E7.4, F52B5.2, fem-2, fkb-6, fsn-1, gfat-1, gfat-2, gla-3, gld-1, gld-3, gld-4, glh-2, glp-1, gon-14, gpd-1, gpd-4, him-3, him-6, hmg-12, hop-1,
hpo-9, hrde-1, hrpk-1, hsp-1, htp-1, hxk-1, ife-3, ikke-1, ima-1, ima-2, inx-14, inx-22, K04C1.5, K12D12.5, kars-1, kca-1, lin-41, lst-4, marc-3, meg-1, meg-2, mex-1, mex-5, mex-6, mogs-1,
mre-11, mrp-4, mrp-7, msh-6, mut-7, natc-1, nfx-1, nish-1, nos-1, npl-4.2, npp-14, npp-9, nprl-3, ntl-2.2, nud-1, num-1, odr-8, oma-2, ooc-3, orc-1, par-5, pas-1, pas-4, pas-7, pfn-1,
pgap-1, pgm-3, pie-1, plk-2, pos-1, ppw-1, prg-1, ptr-2, puf-3, puf-5, puf-6, puf-8, pup-2, pygl-1, pyk-1, pzf-1, qns-1, rab-6.1, ran-3, rbg-3, rde-3, rga-3, rme-2, rml-1, rnp-8,
rpn-1, rpn-2, rpn-5, rpn-8, rpn-9, rpt-1, samp-1, sart-3, sdha-2, sec-31, sep-1, snpc-1.2, spe-39, spn-4, sqv-1, sqv-2, sqv-4, sqv-5, sqv-7, srdf-3, such-1, sun-1, swah-1, szy-4, T04A8.7,
T05H10.1, T09F3.2, T12C9.7, tars-1, tbc-20, tbcd-1, tdc-1, uba-1, ufd-3, usip-1, vacl-14, vha-7, vps-35, wago-4, wee-1.3, wrn-1, xpf-1, Y57A10A.31, zif-1, zipt-11, zipt-7.1, ZK858.6, ZK973.1, zwl-1, zyg-11
